Relations of Homo sapiens ZNF676 in curated interaction databases, through Pathway Commons

ZNF676 interacts with TP63 (IntAct/BioGRID) [PMID 20085233].